Disease: catecholaminergic polymorphic ventricular tachycardia 4
Species: Caenorhabditis elegans
Database: Alliance of Genome Resources disease annotations
Description: A catecholaminergic polymorphic ventricular tachycardia that is characterized by autosomal dominant inheritance and has material basis in heterozygous mutation in the CALM1 gene on chromosome 14q32.
Identifier: DOID:0060678
Synonyms: CPVT4; CVPT4
Parent terms: is a catecholaminergic polymorphic ventricular tachycardia
Evidence codes: IEA electronic annotation

Associated genes (1):
- cmd-1 (Calmodulin;EF-hand domain-containing protein): implicated via orthology, IEA based on CALM1 (Hsa)
